Organism: Homo sapiens
Source: Harmonizome dataset DisGeNET Gene-Disease Associations
Set type: disease
Association: gene-disease associations curated from genetic association studies
Measurement: genetic association by data aggregation from genome-wide association and other genetic association studies

Genes (43):
ADAM12 AFP ANPEP APCDD1 APOA1 APOE BCL2 BCL6 BIRC3 CD200 CD38 CDC25C CGA CGB3 CGB5 CGB8 CHD7 CKAP2 CNDP2 DCC FPR1 FUT1 GH1 GHR IGH
KCNMA1 LGALS13 MALT1 MTHFR MYC NEUROD2 NOTCH1 PAEP PAPPA PGF RETN RPL17 SERPINB2 SERPINB5 TP53 TTC3 VAPA ZFY

Set: Trisomy 18 Syndrome
Link: https://www.disgenet.org/browser/0/1/0/C4317091
